Transcription factor: ZBTB10 (zinc finger and BTB domain containing 10)
Species: Homo sapiens
Database: ChEA3 tissue library, retina
Content: genes co-expressed with the factor in samples of this tissue

Co-expressed genes (300):
RFX3, PHIP, CREB1, PGAP1, TTC21B, TRDMT1, PURG, CPSF6, MEIS1, N4BP2, UBR5, STOX2, CSRNP3, CHD7, ZNF704, ADGRL2, SSBP2, SLCO5A1, ZNF454, TRIM13, TTC23L, RBM12B, KALRN, NAA16, PHF20L1,
ZNF292, ZMYM2, CDH12P2, ADGRB3, TRIM33, TRIM71, TNKS, LGR4, TRIM24, LRP6, MTF2, NRARP, ZBTB41, LRRTM3, ADGRL3, PRDM13, ANKRD20A2P, ACVR2B, SENP7, KIAA1958, TFDP2, CCNT2, NKTR, NSD3, ZC3H12C,
ARHGEF26, PLXNC1, EPC2, FZD5, THSD7A, RORB, SP3, PTPRG, ZNF84, MON2, LCORL, ATF7IP, NEUROG2, TET1, PTPRQ, PCM1, LHX9, MAGI1, DCAF16, HECTD2, ZEB2, PANK3, NSUN6, P2RY12, DPY19L2,
PDS5B, MAPK8, CRACD, EMSY, FZD3, SPAST, RP11-524C21.1, PCDHB3, ZSCAN23, ZNF608, PPIEL, ILDR2, SEPSECS, ZNF214, FOXP2, MED13L, FAM117B, TUT4, RP4-777O23.3, WDFY3, FUT9, STAG1, C9orf72, ZNF189, PAN3,
MATR3, CENPC, RBBP4, ZFP62, TOP2B, ZNF678, SORCS1, AKT3, ARL5B, MED23, WDR33, CNTRL, NWD2, ZNF197, CASD1, DLL1, ZNF354C, SNAPC3, CREBZF, BHLHE22, MAP3K7, PHF14, CHD1, FRYL, MSL2,
PDE7A, PROKR1, NR2C2, KCNMB4, SF3B1, CCDC88A, P2RY1, ZNF518A, ZNF140, FAM184A, SREK1, ZFP37, NHLRC3, ACVR2A, ZKSCAN7, SMARCAD1, CAND1, SAMTOR, USP47, PTPRD, SECISBP2, EFCAB7, GRIP1, ZNF250, KMT5B,
ZNF117, MYO16, FAM184B, REV1, GTF2I, DENND11, RSBN1, RGS22, RP11-488L18.6, TAFA2, DMTF1, ZFYVE16, OSGEPL1, PCDHB19P, ZNF138, TTLL7, RP3-403A15.5, BTNL2, NPY1R, RP11-553K23.2, ZBTB37, LCOR, AC092835.2, MYB, PMS1,
TAS2R10, RGS17, NAALAD2, EIF3EP1, BAZ2B, CTD-2517O10.5, GPM6A, MARCHF6, CNOT6L, AC125232.1, C8orf44, ZNF644, GLYATL1P2, NHLRC2, CNTLN, RIF1, CEP97, MASP2, PLEKHA1, PCMTD1, HES5, SLC10A7, RP11-295P9.13, RCOR3, GTF2IRD2B,
ZNF484, TIA1, ZNF660, CCDC14, PLEKHA8, TRAPPC11, CXXC4, ZNF662, PCF11, NBEA, DHX36, SRSF12, PAPOLG, C2CD5, KLF12, FBXW7, RNF144A, EPHA5, PTPRZ1, JAKMIP2, SRGAP3, SESTD1, RP11-3B12.4, ZNF141, C2orf68,
RP11-248C1.3, FAT3, NIPBL, MARCKS, NPY5R, ZNF638, QTMAN, SNX13, SOX4, INTS8, C14orf39, TMTC2, RP11-213G2.3, KLHL23, AMER2, REPS1, ATM, PBRM1, SFPQ, ZNF596, SP4, LZTFL1, ZNF385D, TDRD6, RP11-562I5.1,
POU2F1, SMARCA5, CLVS1, RP11-342L8.2, NSD1, PABPC1P7, RP11-203L2.3, PTF1A, ANKRD36, TAS2R5, THAP9, RP11-183E9.2, TBL1XR1, EGFEM1P, UBXN7, COL6A6, CNOT2, CEP85L, KDM5A, IMMP1L, PTPRO, PAX6, RP4-635E18.9, KIDINS220, U2SURP,
POU3F2, PGBD4P3, SCN3A, KBTBD6, SALL4P7, DENND4C, CTC-493P15.2, CEP290, N4BP2L2, BTG1P1, TTC14, HNRNPU, RP11-611L7.2, MOB3B, FAM76B, CEP68, SOX2, UBN2, CCT6A3P, CCDC39, HNRNPH1, ZNF654, ARHGAP21, KLHL7, PHTF1
